Organism: Homo sapiens
Source: Harmonizome dataset Pathway Commons Protein-Protein Interactions
Set type: interacting protein
Association: protein-protein associations from low-throughput or high-throughput protein-protein interaction data
Measurement: association by data aggregation

Genes (679):
NOLC1, MDN1, OXSR1, FHOD1, KIFBP, LRRC40, COX6C, CHERP, HSP90AB1, SND1, PSMD2, TARDBP, TAF1, RRP9, RPS5, TPM1, HSPA8, CLP1, SMARCC1, YME1L1, DHX9, HBS1L, GNA14, PURA, RPA2,
HDAC2, ARHGEF2, MYO1D, UTRN, PPP1CA, CCNT1, PLRG1, RPS3, PPP2R1A, USP39, SYMPK, MYO15B, SHROOM3, FIP1L1, EHD4, IGHA1, EXOSC6, HNRNPR, EFTUD2, SF3B4, PARVB, VHL, SRRM1, TPM3, RPS14,
EIF3E, PSMD13, SRSF3, ARID1A, ACTB, CCT7, DCTN2, BZW1, PBRM1, VRK1, LBR, EIF2S2, RPL24, NUP160, RCOR1, WAPL, SRSF2, DNM2, RANGAP1, WDR77, PHB1, MTA2, THOC2, SPTBN1, CKAP5,
ATP2A2, INTS13, MYO1B, RPS11, SMC2, CDK12, TUBGCP3, EPPK1, COPS3, WIZ, SLC25A22, PHGDH, SHOC2, GTF3C2, MYH9, NXF1, ILK, RBBP7, RPL31, NIBAN2, BZW2, CCT8, PTGS2, SLC25A4, CHD8,
SRP72, RO60, PCNA, NACC1, ARFGEF2, CNP, EIF3L, NCOR1, CDC16, LIMS1, PRPF19, CDKN2AIP, SLC25A11, SLC25A5, HIRA, TMPO, BCL7C, SMARCA5, BLM, THOC7, ACSL5, ANXA7, EIF3I, NUP133, ALYREF,
MBD3, INTS1, PNN, EPS8L2, DDX17, GTPBP4, KHDRBS1, CAMK2G, ETV6, SENP3, CDC23, ALDH8A1, RPL13, TUBA1A, KPNA1, HNRNPU, RPS7, PSMC3, HLTF, LUC7L2, PWP1, SAMHD1, CCNB1, FEN1, RFC3,
ARF4, PABPN1, KHSRP, POLR2A, AP3B1, NCBP1, RUVBL2, RPS16, DDX39A, ATR, UNC45A, HSPA5, RPS3A, COPS6, SMC1A, ZNF326, AQR, PKP3, GULP1, MED4, SRRM2, RBM10, DDX19B, CDC5L, TRIM28,
ORC2, TRIP12, RPA3, SRSF7, COPB1, AFG2A, ACTA1, ADNP, G3BP2, BUB1, SMCHD1, KIF21A, PFKM, RBM45, TIAL1, THOC6, NBN, TAOK1, HSPA12A, TUBB4B, IK, NCLN, ACLY, RPS8, CDK3,
HNRNPA2B1, UPF2, MAP2K2, INTS12, SF3B3, SMARCA2, KDM1A, NCAPG, EIF4G2, BAZ1A, PPP2R1B, POLD1, SRP19, ARCN1, EHD1, MAD1L1, RACK1, UPF1, PSMC5, MSH2, EXOC2, ANAPC1, H2BC3, NTPCR, CYFIP1,
SNRNP40, SPTLC1, IQGAP3, RIOK1, ROCK2, SUMO1, KMT2D, AP2M1, SMARCD1, PYGB, RPL14, GEMIN4, IPO9, ILF2, RPS20, PSMD5, MSH6, CCT6A, MYL1, SNRPD3, DOCK1, SSR4, NDC80, RBM14, ABCF3,
HNRNPA1, ACIN1, CCT2, WDR18, PRPF40A, SQSTM1, SMAP1, RBM4, MTHFD2, FERMT1, HNRNPM, PAK1, EXOC4, DOCK2, RAD21, IQGAP1, NAT1, BUB3, HNRNPH3, NR2F6, EXOC7, TUBG1, DHX16, NELFCD, DYNC1H1,
TRIP13, ETF1, CAPG, PIK3R4, TRMT112, BABAM1, SMN2, SPTAN1, SLC25A6, WASF2, PYCR1, SMARCAD1, CDK1, HSPB1, MAP2K7, HELLS, VPS4A, SEPTIN9, FRA10AC1, BRIX1, PRPF6, RPL4, CSK, RANBP2, FUBP1,
RFC2, RPL10A, PRKAG1, NSF, PARP4, GTF3C3, MAP2K3, XPO4, LAS1L, CPSF7, ACTL6A, RING1, DPF2, SF3A3, PSMD6, PCBD1, VPS33B, NUP107, POLR2E, SF3A1, MLKL, EIF4A1, COPG2, AIFM1, NFIC,
INTS3, ELAVL1, DMAP1, NR2C2, CHEK1, KIF2A, MMS19, NUP155, SRSF6, CPSF2, DDX46, TWF1, RTCB, SNW1, CCT4, PSMC2, SUMO2, PKN2, RPS18, SETX, DDX3X, TOX4, DDX19A, HK1, TUFM,
LDLRAP1, DIAPH1, POLR1C, ABCF1, UBE2N, HTATSF1, FARSA, EIF2S3, AHNAK, EXOC3, TUBA4A, CPNE3, BCLAF1, COPG1, COQ8A, CDK9, SNRNP200, USP13, EEFSEC, TRAP1, TUBB, WASF1, PLK1, NUF2, THRAP3,
PFKP, LRRC47, ATP5F1A, KIF2C, SMARCC2, NOMO2, UBL4A, SUPV3L1, RPS23, EXOSC10, EIF4A3, YBX3, CNOT1, HNRNPA0, DPM3, SRSF11, VPS53, EXOC1, TLN1, RBBP5, EEF1G, DSP, UBE2Q1, PAXIP1, NCAPD2,
PKM, DEPDC7, RBMX, RPS25, USP48, AURKB, SEC31B, DIS3, PGM3, STAG1, DDX21, XPO6, PARVA, DHX8, RUVBL1, AFG3L2, SRP68, LDHA, DYNC1LI2, EBNA1BP2, ATP5PO, RPL36, SLC25A1, COPE, KIF11,
PICALM, TSG101, TTK, PSMD1, CCT3, CPSF4, CHD4, RB1, CDC27, DIDO1, XRN2, MSH5, LRRK2, RBM39, MORF4L2, ARF5, U2SURP, CDK2, TAF9, CSE1L, ILF3, MYC, ATM, WDR33, SRP54,
VASP, GATAD2B, PLEC, EIF3H, RALY, RPS6KA4, HNRNPA3, THOC3, RPL23, NUP37, DHX15, DNAJA1, TBL1XR1, COPS5, PSMC4, DNAJC13, CAPZA1, ACTR1A, NONO, LDHAL6A, MAX, DDX42, H2AC19, UCHL5, RFC4,
SF3B1, NCOR2, EIF3G, RPL22, HNRNPAB, API5, ACTR1B, SRSF1, RPS27, PCF11, EGLN3, SRSF5, HNRNPF, LDHB, NDUFB4, EIF5B, PAK4, SMARCE1, ZNF830, TCP1, CDC73, UBE3C, FASN, TP53, ARHGEF1,
YWHAE, RBM15, NUDC, OLA1, KPNB1, RPS6KB2, DNM1L, SMC3, WDR5, HNRNPC, UBC, TOR1AIP1, PUM2, PTCD3, DDX5, SLFN5, RAD50, AP1G2, RPL11, NELFB, SNRNP70, CAND1, ACTR2, CPSF1, HSP90AA1,
RAE1, HDLBP, GCN1, DIAPH3, MYO1C, SART1, KPNA2, SUGT1, NR2F2, CHD3, RNF2, IPO5, HIP1R, PDCD6IP, MORF4L1, NSUN5, DDX1, TRUB1, TAF12, PELP1, EEF2, AP1B1, EXOC5, TUBB1, CPSF3,
MLH1, ABCE1, ZCCHC8, PSMD11, RPL3, APBB1IP, CSTF3, EIF2S1, RPS19, LRWD1, NUCLEOLIN, MYL6, DDX41, ANLN, RACGAP1, GTF3C4, CHD7, FYTTD1, ENAH, NIPBL, SFXN1, MAGED2, RPA1, CTTN, PRPF8,
CHTOP, TUBA3E, DDB1, UBA5, TUBB3, HACD3, THOC5, PUF60, PABPC1, AFG2B, BUB1B, MVP, POGZ, U2AF1, NCAPH, PSMD3, RBM17, MATR3, SEH1L, MOGS, HNRNPK, BCAS2, SMARCB1, SFPQ, PRKDC,
COPB2, DCTN1, ZC3H15, ATRX, HNRNPD, XRCC6, PSMC1, EEF1A1, RAD18, FUS, GATAD2A, HSP90B1, RFC5, GSDME, PTBP1, SNRPB2, CALML5, NUP153, RPL19, KIF4A, SEPTIN7, PCBP2, ZNF638, DRG1, FANCI,
YTHDC2, RIF1, KIF27, RPL7A, DDX23, MCM3, PSMD12, KTI12, SMC4, RPL23A, AURKA, VIM, SF3B2, BTAF1, HSPD1, LMNA, SNUPN, PSMC6, HDAC1, RPLP0, SCYL2, DDX39B, GSPT1, CTNNA1, HNRNPH1,
UBR7, ARAP1, UBE2M, RPS15A, POLE, SAP30BP, ORC3, ACTG1, RPS2, CCT5, RPL8, GTF2I, YY1, RPL12, RPS4Y1, METTL13, PDLIM7, CHD1L, SEC23B, GTF3C1, MRE11, CYFIP2, BRD8, IGKC, SYNCRIP,
CUL1, COPA, U2AF2, TUBGCP2

Gene set: THOC1
THO complex 1. HPR1 is part of the TREX (transcription/export) complex, which includes TEX1 (MIM 606929), THO2 (MIM 300395), ALY (MIM 604171), and UAP56 (MIM 142560).[supplied by OMIM, Nov 2010] (NCBI Entrez Gene Database, 9984)
Link: http://www.ncbi.nlm.nih.gov/gene/9984
